Organism: Mus musculus
Source: Enrichr library KOMP2 Mouse Phenotypes 2022
Set type: genes associated with a phenotype
Resource: https://www.mousephenotype.org/

Genes (322):
Abca13, Abcb9, Abce1, Abi2, Adgrb2, Adgrv1, Adnp2, Adra2a, Afdn, Aire, Aldh3a2, Ambra1, Ankrd11, Apeh, Arhgap31, Arid1b, Arih1, Arl8b, Arrb1, Asic3, Aspa, Atf7, Atg4b, Atp6v1c1, Atp8b1,
Atxn7, Aven, Bach2, Baiap2l2, Bcorl1, Bex2, Bicd1, Bptf, Brd4, Bscl2, Cacna2d1, Cad, Camk1, Camk2b, Caskin1, Ccdc9b, Ccsap, Cep19, Cep85l, Cfap97d1, Cgas, Chmp3, Cib2, Ckb, Clic5,
Clk2, Clmn, Cln6, Clrn2, Clvs1, Col9a2, Col9a3, Colec10, Colec12, Cops7a, Cox18, Cramp1, Crbn, Crtc1, Crybg1, Cs, Ctc1, Ctsa, Ctsk, Dbndd2, Ddx39a, Dennd2d, Dennd5b, Dhfr, Dhx15,
Dhx58, Dhx8, Dnaaf9, Dpf3, Drg2, Dtx1, Duox2, Dusp16, Dym, Ebf1, Efr3b, Eif2s1, Elmod1, Epg5, Epha5, Eps8l2, Ercc3, Evc2, Eya1, Ezh1, Fam117a, Fam135b, Fam162a, Fam53b, Fbxo11,
Fbxo22, Fbxo9, Fgf20, Fitm2, Fkbp10, Flot2, Fmnl2, Fndc9, Foxn3, Foxo3, Frmd5, Frrs1l, G3bp1, Gad2, Gatm, Gdpd5, Gipc3, Gmppa, Gne, Gpcpd1, Gria1, Grik4, Grxcr1, Hip1r, Hipk3,
Hmx3, Hnrnpab, Hook3, Hoxa2, Hpdl, Hunk, Hyls1, Idh1, Ifi44, Ifng, Ik, Il20rb, Immp2l, Iqsec3, Itgb2, Itsn1, Jade2, Kank1, Kbtbd8, Kcne1, Elk3, Kdm3a, Kif13a, Klhdc7b, Klhl9,
Klk15, Laptm4b, Lats1, Lef1, Lemd2, Letmd1, Lgmn, Limd1, Lmo1, Lmod3, Lnpk, Lonp1, Lpin2, Lrrc2, Maf, Maml2, Mamld1, Marchf6, Marveld2, Mat2a, Pcm1, Mboat1, Mboat2, Mcidas, Mecom,
Med20, Meis1, Mgmt, Mib2, Mid1, Mipol1, Mllt6, Mmp2, Mogat2, Mpz, Mpzl1, Mreg, Mrm3, Mtarc2, Muc5b, Myh1, Myo6, Ncam2, Ndufb9, Nedd4l, Nek1, Nemp2, Neurl4, Neurod2, Nhlh1,
Nin, Nkapd1, Nme6, Myc, Notch3, Nptn, Nr1h4, Nrp1, Ntrk2, Ogfod3, Id3, Osbpl8, Oser1, Otoa, Otop3, Pacs2, Palm3, Panx2, Patl1, Pbrm1, Phykpl, Pjvk, Pak1, Plaur, Plekhm1,
Plod1, Poc5, Polr2b, Prag1, Prkd2, Prkra, Ptp4a2, Ptpra, Qsox1, Rabgap1, Rcc1l, Rell1, Retreg3, Rgl1, Rnase1, Rnf10, Rnf43, Rps6kc1, Rsf1, Rtn4, Sack1d, Sbf1, Septin8, Setd2, Setd3,
Shisa9, Six1, Slc17a8, Slc24a4, Slc24a5, Slc44a1, Slc44a4, Slc5a5, Slc9a4, Smarcb1, Smarcd2, Smim8, Snx14, Spock1, Spred3, Srsf11, Stard10, Stbd1, Stim2, Stoml2, Strbp, Sun1, Tanc2, Tax1bp3, Me1,
Tead1, Tlcd3b, Tle4, Tmem138, Tmem145, Tmem203, Tmem212, Tmem222, Tmem225, Tmem51, Tmem8b, Tmie, Tmprss6, Tmtc4, Tnfrsf11b, Tnfrsf1b, Tnrc6b, Tox, Tprn, Trappc2l, Trdmt1, Triobp, Tspan13, Tspoap1, Tspyl2,
Ttc28, Tulp3, Ube3c, Ubox5, Usp29, Usp31, Usp38, Usp50, Usp53, Vgf, Vps37d, Wbp1l, Wdr33, Wdr62, Xkr5, Xylb, Ypel2, Zbtb42, Zdhhc24, Zgpat, Zmym2, Znhit6

Set: Decreased Prepulse Inhibition (MP:0009142)
